# McGillivray syndrome

Organism: Homo sapiens
Source: Enrichr library Rare Diseases GeneRIF ARCHS4 Predictions
Set type: genes associated with a disease
Resource: https://www.ncbi.nlm.nih.gov/gene/about-generif

Genes (200):
ABCC1, ABL1, ACIN1, ACTN1, ACTN4, AKT1, ANAPC2, ANKRD11, ANKRD52, AP3D1, ARHGAP35, ARID1A, ASXL1, ATN1, ATXN1L, ATXN2L, BAG6, BAZ2A, BCL9L, BLTP2, BRD2, CABIN1, CAD, CARM1, CCAR2,
CDC42BPB, CHD3, CHD4, CHERP, CIC, CNOT1, CNOT3, CPSF7, CRAMP1, DAG1, DAZAP1, DCAF15, DDX17, DDX42, DHX37, DIDO1, DNM2, DVL3, DYNC1H1, EEF2, EIF3A, EIF3B, EIF4G1, EP300, EP400,
ERF, FAM168B, FBXL19, FUS, GANAB, GATAD2A, GBF1, GCN1, GTF3C1, HCFC1, HDGF, HDLBP, HIRA, HNRNPA3, HNRNPL, HNRNPU, HNRNPUL1, HTT, HUWE1, ILF3, INCENP, INPPL1, INTS1, IPO7, KDM2A,
KDM3B, KDM5C, KHSRP, KIFC1, KIRREL1, KMT2B, KMT2D, KPNB1, LAMC1, LARP1, LENG8, LMNB1, LMNB2, LRRC59, MACF1, MAML1, MCM3AP, MDC1, MDN1, MKI67, MPRIP, MTA1, MTCL2, MTOR, MYBBP1A,
MYH9, NACC1, NCAPD2, NCOR2, NDST1, NOP9, NOTCH2, NSD2, NUMA1, NUP153, NUP205, PBX2, PCNX3, PHRF1, PIEZO1, PIP5K1A, PKD1P1, PLCG1, PLXNB2, POFUT2, POLE, POLR2A, POM121, POM121C, PRKCSH,
PRKDC, PRPF8, PRR12, PRRC2A, PRRC2B, PTBP1, PTPN23, RAD23B, RAI1, RANGAP1, RAVER1, RCC2, REXO1, RNF169, RP11-958N24.1, RPTOR, SAMD4B, SBF1, SCAF1, SCRIB, SEC16A, SEPTIN9, SETD1A, SF1, SFPQ,
SKI, SLC4A2, SLC7A1, SMARCC1, SMARCD1, SMG1, SMG5, SMG6, SMPD4, SNRNP200, SP1, SRCAP, SRRM2, SRRT, SSRP1, STRN4, SUPT6H, SYMPK, SYNGAP1, SZRD1, TAF15, TAOK2, TCF20, TCF3, TICRR,
TLN1, TNRC18, TRAPPC10, TRIM28, TRIO, TRIP12, TRRAP, U2AF2, UBA1, UBP1, UBR4, UBTF, UPF1, URB1, VARS1, VCL, WASH5P, WNK1, YBX1, YLPM1, ZBTB12, ZC3H7B, ZDHHC5, ZNF592, ZNF609
